Organism: Homo sapiens
Source: Enrichr library Rummagene kinases
Set type: gene sets mined from supplementary tables of open-access papers
Resource: https://rummagene.com/

Genes (80):
- G0S2 (G0/G1 switch 2)
- NIPAL4 (NIPA like domain containing 4)
- TIPARP (TCDD inducible poly(ADP-ribose) polymerase)
- LRRC75A (leucine rich repeat containing 75A)
- FAM228B (family with sequence similarity 228 member B)
- GBP2 (guanylate binding protein 2)
- LYPD1 (LY6/PLAUR domain containing 1)
- CRTAC1 (cartilage acidic protein 1)
- SRPX (sushi repeat containing protein X-linked)
- APOL2 (apolipoprotein L2)
- FOXL2 (forkhead box L2)
- UGT8 (UDP glycosyltransferase 8)
- PPP1R13L (protein phosphatase 1 regulatory subunit 13 like)
- KIRREL3 (kirre like nephrin family adhesion molecule 3)
- ZNF585A (zinc finger protein 585A)
- TPM1 (tropomyosin 1)
- MAN2B1 (mannosidase alpha class 2B member 1)
- AK5 (adenylate kinase 5)
- ZNF551 (zinc finger protein 551)
- MCOLN2 (mucolipin TRP cation channel 2)
- ALOXE3 (arachidonate epidermal lipoxygenase 3)
- ARMCX6 (armadillo repeat containing X-linked 6)
- CXCL1 (C-X-C motif chemokine ligand 1)
- CCL2 (C-C motif chemokine ligand 2)
- TSPYL5 (TSPY like 5)
- TMEM158 (transmembrane protein 158)
- AXL (AXL receptor tyrosine kinase)
- FHL2 (four and a half LIM domains 2)
- CLGN (calmegin)
- SHOX2 (SHOX homeobox 2)
- BDNF (brain derived neurotrophic factor)
- HRH1 (histamine receptor H1)
- TANC2 (tetratricopeptide repeat, ankyrin repeat and coiled-coil containing 2)
- APBB2 (amyloid beta precursor protein binding family B member 2)
- CDCP1 (CUB domain containing protein 1)
- TMEM59L (transmembrane protein 59 like)
- RNF182 (ring finger protein 182)
- ARAP2 (ArfGAP with RhoGAP domain, ankyrin repeat and PH domain 2)
- COL4A2 (collagen type IV alpha 2 chain)
- CHGB (chromogranin B)
- SMURF2 (SMAD specific E3 ubiquitin protein ligase 2)
- IFI27L1 (interferon alpha inducible protein 27 like 1)
- LFNG (LFNG O-fucosylpeptide 3-beta-N-acetylglucosaminyltransferase)
- APOL1 (apolipoprotein L1)
- STK26 (serine/threonine kinase 26)
- TSPAN5 (tetraspanin 5)
- IFI27 (interferon alpha inducible protein 27)
- GXYLT2 (glucoside xylosyltransferase 2)
- POGLUT2 (protein O-glucosyltransferase 2)
- CXCL3 (C-X-C motif chemokine ligand 3)
- GBP3 (guanylate binding protein 3)
- NFE2L3 (NFE2 like bZIP transcription factor 3)
- TNFAIP6 (TNF alpha induced protein 6)
- ATP1A3 (ATPase Na+/K+ transporting subunit alpha 3)
- ZNF585B (zinc finger protein 585B)
- GSPT2 (G1 to S phase transition 2)
- STAC (SH3 and cysteine rich domain)
- XDH (xanthine dehydrogenase)
- NAV3 (neuron navigator 3)
- ANXA8 (annexin A8)
- LTBP2 (latent transforming growth factor beta binding protein 2)
- GBP1 (guanylate binding protein 1)
- ANXA8L1 (annexin A8 like 1)
- JPH3 (junctophilin 3)
- CLMP (CXADR like cell adhesion molecule)
- IFI27L2 (interferon alpha inducible protein 27 like 2)
- KIF5C (kinesin family member 5C)
- ZNF607 (zinc finger protein 607)
- CXCL2 (C-X-C motif chemokine ligand 2)
- GPAM (glycerol-3-phosphate acyltransferase, mitochondrial)
- CCN2 (cellular communication network factor 2)
- TRAF1 (TNF receptor associated factor 1)
- EPHB2 (EPH receptor B2)
- CPQ (carboxypeptidase Q)
- SOCS3 (suppressor of cytokine signaling 3)
- TRAM1L1 (translocation associated membrane protein 1 like 1)
- ETS1 (ETS proto-oncogene 1, transcription factor)
- SMTN (smoothelin)
- ZNF112 (zinc finger protein 112)
- ANKRD13A (ankyrin repeat domain 13A)

Gene set: PMC7782507-41416 2020 1095 MOESM1 ESM.docx-3-PIK3CD PIK3CD
Study: PMC7782507
